N-(4-Sulfamoyl-phenyl)-benzamide
Homo sapiens, Probes & Drugs

Targets (8):
- ALPL (alkaline phosphatase, biomineralization associated): biochemical pActivity 4.46
- CA1 (carbonic anhydrase 1): biochemical pActivity 5.48
- CA12 (carbonic anhydrase 12): biochemical pActivity 7.68
- CA2 (carbonic anhydrase 2): biochemical pActivity 7.43
- CA4 (carbonic anhydrase 4): biochemical pActivity 6.75
- CA5A (carbonic anhydrase 5A): biochemical pActivity 7.77
- CA9 (carbonic anhydrase 9): biochemical pActivity 7.14
- IAP: biochemical pActivity 5.52
